KCNJ2 (Homo sapiens): relations recorded in curated interaction databases

KCNJ2 interacts with ABCC1 (IntAct) [PMID 32541000]; ABLIM1 (IntAct) [PMID 32541000]; ADAM22 (IntAct) [PMID 32541000]; ADAM9 (IntAct) [PMID 32541000]; ADGRL1 (IntAct) [PMID 32541000]; ADGRL2 (IntAct) [PMID 32541000]; AKAP5 (IntAct/HPRD) [PMID 11287423, 32541000]; ALCAM (IntAct) [PMID 32541000]; ANKRD26 (IntAct) [PMID 32541000]; AP1AR (IntAct) [PMID 32541000]; APPL1 (IntAct) [PMID 32541000]; ARHGEF26 (IntAct) [PMID 32541000]; ARL13B (IntAct/BioGRID) [PMID 32296183, 32541000]; ASIC1 (IntAct) [PMID 32541000]; ATP2B1 (IntAct) [PMID 32541000]; ATP2B4 (IntAct) [PMID 32541000]; ATP2C1 (IntAct) [PMID 32541000]; ATP9A (IntAct) [PMID 32541000]; BSG (IntAct) [PMID 32541000]; BTF3 (IntAct) [PMID 32541000]; BTF3L4 (IntAct) [PMID 32541000]; C2CD4C (IntAct) [PMID 32541000]; C3 (BioGRID) [PMID 29549164]; CACHD1 (IntAct) [PMID 32541000]; CASK (IntAct/HPRD) [PMID 15024025, 32541000].
KCNJ2 interacts with CAV1 (IntAct) [PMID 32541000]; CAV3 (BioGRID) [PMID 29326130]; CBARP (IntAct) [PMID 32541000]; CDC42BPA (IntAct) [PMID 32541000]; CDC42EP1 (IntAct) [PMID 32541000]; CEMIP2 (IntAct) [PMID 32541000]; CNNM3 (IntAct) [PMID 32541000]; CNP (IntAct) [PMID 32541000]; CSNK1G2 (IntAct) [PMID 32541000]; CSNK1G3 (IntAct) [PMID 32541000]; CYLD (IntAct) [PMID 32541000]; DAG1 (IntAct) [PMID 32541000]; DCBLD1 (IntAct) [PMID 32541000]; DCD (BioGRID) [PMID 29549164]; DEPDC1B (IntAct) [PMID 32541000]; DLG1 (IntAct/BioGRID/HPRD) [PMID 11181181, 29144123, 30126976, 32541000]; DLG2 (HPRD) [PMID 15304517]; DLG3 (IntAct/HPRD) [PMID 16637659, 32541000]; DLG4 (BioGRID/HPRD) [PMID 10627592]; DLG5 (IntAct) [PMID 32541000]; DLGAP4 (IntAct) [PMID 32541000]; DSC2 (IntAct) [PMID 32541000]; DSG2 (IntAct) [PMID 32541000]; DST (IntAct) [PMID 32541000]; DTNA (IntAct) [PMID 32541000].
KCNJ2 interacts with DTNB (IntAct) [PMID 32541000]; EFNB2 (IntAct) [PMID 32541000]; EFNB3 (IntAct) [PMID 32541000]; EFR3A (IntAct) [PMID 32541000]; EFR3B (IntAct) [PMID 32541000]; EGFR (IntAct) [PMID 32541000]; EIF3M (BioGRID) [PMID 29549164]; EIF4B (BioGRID) [PMID 29549164]; ELAPOR2 (IntAct) [PMID 32541000]; EPB41L5 (IntAct) [PMID 32541000]; EPHA2 (IntAct) [PMID 32541000]; EPHA3 (IntAct) [PMID 32541000]; EPHB4 (IntAct) [PMID 32541000]; EPPK1 (BioGRID) [PMID 29549164]; ERBB2 (IntAct) [PMID 32541000]; F11R (IntAct) [PMID 32541000]; FAM135A (IntAct) [PMID 32541000]; FAM171A1 (IntAct) [PMID 32541000]; FAM171B (IntAct) [PMID 32541000]; FAM234A (IntAct) [PMID 32541000]; FAM83B (IntAct) [PMID 32541000]; FARP1 (IntAct) [PMID 32541000]; FARP2 (IntAct) [PMID 32541000]; FLG2 (BioGRID) [PMID 29549164]; FLNA (IntAct/HPRD) [PMID 12923176].
KCNJ2 interacts with FLOT2 (IntAct) [PMID 32541000]; FLRT3 (IntAct) [PMID 32541000]; FLVCR1 (IntAct) [PMID 32541000]; FRS2 (IntAct) [PMID 32541000]; GGA1 (IntAct) [PMID 32541000]; GGA3 (IntAct) [PMID 32541000]; GNS (IntAct) [PMID 32541000]; GPRIN3 (IntAct) [PMID 32541000]; GRINA (BioGRID) [PMID 29549164]; HGS (IntAct) [PMID 32541000]; HIP1 (IntAct) [PMID 32541000]; HK1 (BioGRID) [PMID 29549164]; HMGB1 (BioGRID) [PMID 29549164]; HSPA12A (IntAct) [PMID 32541000]; HSPA9 (BioGRID) [PMID 29549164]; IGF1R (IntAct) [PMID 32541000]; IGF2R (IntAct) [PMID 32541000]; IGSF3 (IntAct) [PMID 32541000]; IL16 (HPRD) [PMID 10479680]; ILDR2 (IntAct) [PMID 32541000]; INSR (IntAct) [PMID 32541000]; ITGA1 (IntAct) [PMID 32541000]; ITGA2 (IntAct) [PMID 32541000]; ITGA4 (IntAct) [PMID 32541000]; ITGA5 (IntAct) [PMID 32541000].
KCNJ2 interacts with ITGA6 (IntAct) [PMID 32541000]; ITGA7 (IntAct) [PMID 32541000]; ITGAV (IntAct) [PMID 32541000]; JAM3 (IntAct) [PMID 32541000]; JUP (IntAct) [PMID 32541000]; KCNJ11 (HPRD) [PMID 10559219]; KCNJ15 (IntAct/BioGRID) [PMID 32296183]; KCNJ16 (HPRD) [PMID 11240146]; KCNJ18 (IntAct/BioGRID) [PMID 32296183, 32541000]; KCNJ4 (IntAct/HPRD) [PMID 12032359, 32541000]; KCNJ8 (IntAct/HPRD) [PMID 10559219, 32541000]; KIAA0319L (IntAct) [PMID 32541000]; KIDINS220 (IntAct) [PMID 32541000]; KIF26A (IntAct) [PMID 32541000]; KIF26B (IntAct) [PMID 32541000]; KIRREL1 (IntAct) [PMID 32541000]; LIN7A (IntAct) [PMID 32541000]; LIN7C (IntAct) [PMID 32541000]; LNPEP (IntAct) [PMID 32541000]; LRRC1 (IntAct) [PMID 32541000]; LSR (IntAct) [PMID 32541000]; LYN (IntAct) [PMID 32541000]; MAN1B1 (BioGRID) [PMID 29549164]; MARK1 (IntAct) [PMID 32541000]; MARK2 (IntAct) [PMID 32541000].
KCNJ2 interacts with MARK3 (IntAct) [PMID 32541000]; MARVELD2 (IntAct) [PMID 32541000]; MCAM (IntAct) [PMID 32541000]; MPP7 (IntAct) [PMID 32541000]; MPRIP (IntAct) [PMID 32541000]; MPZL1 (IntAct) [PMID 32541000]; MYC (BIND) [PMID 12808131]; MYO6 (IntAct) [PMID 32541000]; NAA15 (IntAct) [PMID 32541000]; NAA35 (IntAct) [PMID 32541000]; NACA (IntAct) [PMID 32541000]; NACA2 (IntAct) [PMID 32541000]; NCAPD2 (BioGRID) [PMID 29549164]; NECTIN2 (IntAct) [PMID 32541000]; NF2 (IntAct) [PMID 32541000]; NIBAN2 (IntAct) [PMID 32541000]; NIPSNAP1 (IntAct) [PMID 32541000]; NIPSNAP2 (IntAct) [PMID 32541000]; NMT1 (IntAct) [PMID 32541000]; NONO (BioGRID) [PMID 29549164]; NOTCH1 (IntAct) [PMID 32541000]; NOTCH2 (IntAct) [PMID 32541000]; OCLN (IntAct) [PMID 32541000]; PALM (IntAct) [PMID 32541000]; PALS2 (IntAct) [PMID 32541000].
KCNJ2 interacts with PARD6B (IntAct) [PMID 32541000]; PATJ (HPRD) [PMID 16637659]; PCDH7 (IntAct) [PMID 32541000]; PDIA3 (IntAct) [PMID 32541000]; PDIA4 (IntAct) [PMID 32541000]; PEAK1 (IntAct) [PMID 32541000]; PIK3R1 (IntAct) [PMID 32541000]; PIK3R2 (IntAct) [PMID 32541000]; PIP5K1A (IntAct) [PMID 32541000]; PKP4 (IntAct) [PMID 32541000]; PLD1 (IntAct) [PMID 32541000]; PLEKHA5 (IntAct) [PMID 32541000]; PLEKHA7 (IntAct) [PMID 32541000]; PLPP3 (IntAct) [PMID 32541000]; PPFIBP1 (IntAct) [PMID 32541000]; PRKCI (IntAct) [PMID 32541000]; PRRT4 (IntAct) [PMID 32541000]; PSD3 (IntAct) [PMID 32541000]; PSMD1 (IntAct) [PMID 32541000]; PTK7 (IntAct) [PMID 32541000]; RAB11FIP1 (IntAct) [PMID 32541000]; RAB11FIP5 (IntAct) [PMID 32541000]; RABEP1 (IntAct) [PMID 32541000]; RABGEF1 (IntAct) [PMID 32541000]; RAI14 (IntAct) [PMID 32541000].
KCNJ2 interacts with RASAL2 (IntAct) [PMID 32541000]; RELL1 (IntAct) [PMID 32541000]; RICTOR (IntAct) [PMID 32541000]; RNPEP (BioGRID) [PMID 29549164]; ROBO1 (IntAct) [PMID 32541000]; ROBO2 (IntAct) [PMID 32541000]; ROCK2 (BioGRID) [PMID 29549164]; ROR2 (IntAct) [PMID 32541000]; RPL17 (IntAct) [PMID 32541000]; SCFD1 (IntAct) [PMID 32541000]; SCRIB (IntAct) [PMID 29144123, 30126976, 32541000]; SDC3 (BioGRID) [PMID 32296183]; SDCBP (IntAct/BioGRID) [PMID 32296183]; SEC22A (IntAct/BioGRID) [PMID 32296183]; SEC23A (IntAct) [PMID 32541000]; SEC23B (IntAct) [PMID 32541000]; SEC24A (IntAct) [PMID 32541000]; SEC24B (IntAct) [PMID 32541000]; SEC31A (IntAct) [PMID 32541000]; SH3BP4 (IntAct) [PMID 32541000]; SHB (IntAct) [PMID 32541000]; SLC12A4 (IntAct) [PMID 32541000]; SLC12A6 (IntAct) [PMID 32541000]; SLC12A7 (IntAct) [PMID 32541000]; SLC19A1 (IntAct) [PMID 32541000].
KCNJ2 interacts with SLC20A2 (IntAct) [PMID 32541000]; SLC29A1 (IntAct) [PMID 32541000]; SLC30A1 (IntAct) [PMID 32541000]; SLC30A5 (IntAct) [PMID 32541000]; SLC38A2 (IntAct) [PMID 32541000]; SLC39A10 (IntAct) [PMID 32541000]; SLC39A14 (IntAct) [PMID 32541000]; SLC39A6 (IntAct) [PMID 32541000]; SLC3A2 (IntAct) [PMID 32541000]; SLC4A7 (IntAct) [PMID 32541000]; SLC6A9 (IntAct) [PMID 32541000]; SLC7A1 (IntAct) [PMID 32541000]; SLC7A2 (IntAct) [PMID 32541000]; SMO (IntAct) [PMID 32541000]; SNTB2 (IntAct) [PMID 32541000]; SNX6 (IntAct) [PMID 32541000]; SPRY4 (IntAct) [PMID 32541000]; SQSTM1 (IntAct) [PMID 32541000]; SRC (IntAct) [PMID 32541000]; SRP54 (IntAct) [PMID 32541000]; STAM (IntAct) [PMID 32541000]; STAM2 (IntAct) [PMID 32541000]; STK38 (BioGRID) [PMID 29549164]; TENM3 (IntAct) [PMID 32541000]; TFRC (IntAct) [PMID 32541000].
KCNJ2 interacts with THSD1 (IntAct) [PMID 32541000]; TMEM214 (IntAct) [PMID 32541000]; TMEM237 (IntAct) [PMID 32541000]; TMEM51 (IntAct) [PMID 32541000]; TNPO1 (BioGRID) [PMID 29549164]; TOM1 (IntAct) [PMID 32541000]; TOM1L2 (IntAct) [PMID 32541000]; TRAK2 (BioGRID/HPRD) [PMID 16895905]; TRIP11 (IntAct) [PMID 32541000]; UBE4A (BioGRID) [PMID 29549164]; UNC5B (IntAct) [PMID 32541000]; UNC5C (IntAct) [PMID 32541000]; USP15 (BioGRID) [PMID 29549164]; USP6NL (IntAct) [PMID 32541000]; USP8 (IntAct) [PMID 32541000]; UTRN (IntAct) [PMID 32541000]; VPS13B (IntAct) [PMID 32541000]; WDR20 (IntAct) [PMID 32541000]; WDR6 (IntAct) [PMID 32541000]; WLS (IntAct) [PMID 32541000]; YES1 (IntAct) [PMID 32541000]; ZDHHC5 (IntAct) [PMID 32541000]; ZDHHC8 (IntAct) [PMID 32541000]; ZFYVE16 (IntAct) [PMID 32541000]; ZFYVE9 (IntAct) [PMID 32541000].
KCNJ2 interacts with ZNF622 (IntAct) [PMID 32541000].